Pathway: vitamin K cycle pathway
Species: Homo sapiens
Database: Rat Genome Database Pathway Ontology annotations
Description: The vitamin K cycle is an essential aspect of its metabolism. The carboxylation of glutamate residues in vitamin K-dependent (VKD) proteins, necessary for their function, requires a reduced form of vitamin K as a cofactor. The resulting oxidized compound is converted back to the reduced form via a two-step reduction reaction. Natural and synthetic antagonists block the cycle and thus, the VKD protein modification. VKD proteins include coagulation factors; antagonists are used as anti-coagulation, anti-thrombotic agents.
Identifier: PW:0002592
Parent terms: is a vitamin K metabolic pathway
Evidence codes: TAS traceable author statement

Genes annotated directly (2):
- GGCX (gamma-glutamyl carboxylase): TAS PMID:26663892
- VKORC1 (vitamin K epoxide reductase complex subunit 1): TAS PMID:26663892
